SLC35A1 (Homo sapiens): relations recorded in curated interaction databases

SLC35A1 interacts with ACBD3 (BioGRID) [PMID 26186194, 33961781]; AQP6 (IntAct/BioGRID) [PMID 32296183]; ARL13B (IntAct/BioGRID) [PMID 32296183]; ASGR2 (IntAct/BioGRID) [PMID 32296183]; ASZ1 (IntAct/BioGRID) [PMID 32296183]; BCL2L13 (IntAct/BioGRID) [PMID 32296183]; CASP3 (IntAct/BioGRID) [PMID 28514442]; CD53 (IntAct/BioGRID) [PMID 32296183]; CERS4 (IntAct/BioGRID) [PMID 32296183]; CILK1 (IntAct/BioGRID) [PMID 28514442, 33961781]; CPLX4 (IntAct/BioGRID) [PMID 32296183]; DDX39A (BioGRID) [PMID 32393512]; EBAG9 (IntAct/BioGRID) [PMID 32296183]; ERGIC3 (IntAct/BioGRID) [PMID 32296183]; F11R (IntAct/BioGRID) [PMID 32296183]; F2RL1 (IntAct/BioGRID) [PMID 28298427]; FAM209A (IntAct/BioGRID) [PMID 32296183]; FNDC9 (IntAct/BioGRID) [PMID 32296183]; FXYD3 (IntAct/BioGRID) [PMID 32296183]; GPX8 (IntAct/BioGRID) [PMID 32296183]; HNF4A (BIND) [PMID 14988562]; KIR2DS2 (BioGRID) [PMID 32296183]; KIR3DL3 (IntAct/BioGRID) [PMID 32296183]; LHFPL5 (IntAct/BioGRID) [PMID 32296183]; LMNA (BioGRID) [PMID 24623722].
SLC35A1 interacts with MCFD2 (IntAct/BioGRID) [PMID 32296183]; MGST3 (IntAct/BioGRID) [PMID 32296183]; MRPS18B (IntAct/BioGRID) [PMID 32296183]; PEX1 (HPRD) [PMID 12717447]; PEX16 (HPRD) [PMID 16280322]; PEX19 (HPRD) [PMID 16280322]; PEX3 (HPRD) [PMID 16280322]; PEX6 (HPRD) [PMID 12717447]; PIK3IP1 (IntAct/BioGRID) [PMID 32296183]; PLPP4 (IntAct/BioGRID) [PMID 32296183]; PSCA (BioGRID) [PMID 32296183]; RELL2 (IntAct/BioGRID) [PMID 32296183]; SAR1A (IntAct/BioGRID) [PMID 32296183]; SDC3 (BioGRID) [PMID 32296183]; SLC1A1 (IntAct/BioGRID) [PMID 32296183]; SLC34A2 (IntAct/BioGRID) [PMID 32296183]; SSMEM1 (IntAct/BioGRID) [PMID 32296183]; SUFU (HPRD) [PMID 16189514]; SYT2 (IntAct/BioGRID) [PMID 32296183]; TCTA (IntAct/BioGRID) [PMID 32296183]; TGOLN2 (BioGRID) [PMID 35696571]; TMEM139 (IntAct/BioGRID) [PMID 32296183]; TMPRSS2 (IntAct/BioGRID) [PMID 32296183]; TMX2 (IntAct/BioGRID) [PMID 32296183].